serine-tRNA ligase activity
Candida albicans SC5314, Gene Ontology annotations

Catalysis of the reaction: ATP + L-serine + tRNA(Ser) = AMP + diphosphate + L-seryl-tRNA(Ser). Also catalyzes the formation of L-seryl-tRNA(Sec) from tRNA(Sec), the special tRNA for selenocysteine.

Identifier: GO:0004828
Synonyms: seryl-tRNA synthetase activity
Parent terms: is a aminoacyl-tRNA ligase activity
Aspect: molecular function
Evidence codes: IBA biological aspect of ancestor; IDA direct assay; IGI genetic interaction; ISS sequence or structural similarity

Genes annotated directly (2):
- SES1 (serine--tRNA ligase): enables, IGI with SGD:S000002430 PMID:11223940; IDA PMID:23969415; ISS PMID:11223940; IBA
- CAALFM_C600390WA (putative serine--tRNA ligase): enables, IBA
